SHE (Homo sapiens): relations recorded in curated interaction databases

SHE interacts with ABL1 (BioGRID/HPRD) [PMID 9315092]; AR (IntAct/BioGRID) [PMID 24728074]; DOK3 (IntAct/BioGRID) [PMID 25814554]; EGFR (BioGRID) [PMID 22973453]; FGFR1 (BioGRID) [PMID 12181353]; FHL3 (IntAct/BioGRID) [PMID 32296183]; MYC (IntAct) [PMID 21150319]; TRIT1 (IntAct/BioGRID) [PMID 25814554].